Kupffer cells, Liver
Homo sapiens, ScType database

Tissue: Liver

Expressed markers (44):
- IL1B (interleukin 1 beta)
- CLEC4G (C-type lectin domain family 4 member G)
- TREM1 (triggering receptor expressed on myeloid cells 1)
- SLC40A1 (solute carrier family 40 member 1)
- PROK2 (prokineticin 2)
- ADGRE1 (adhesion G protein-coupled receptor E1)
- GPIHBP1 (glycosylphosphatidylinositol anchored high density lipoprotein binding protein 1)
- CLEC4E (C-type lectin domain family 4 member E)
- SLC15A3 (solute carrier family 15 member 3)
- FOLR2 (folate receptor beta)
- CD14 (CD14 molecule)
- CD38 (CD38 molecule)
- SLC11A1 (solute carrier family 11 member 1)
- C1QC (complement C1q C chain)
- LYZ (lysozyme)
- G6PD (glucose-6-phosphate dehydrogenase)
- VDR (vitamin D receptor)
- CCR5 (C-C motif chemokine receptor 5)
- DNASE1L3 (deoxyribonuclease 1L3)
- CD163 (CD163 molecule)
- STARD5 (StAR related lipid transfer domain containing 5)
- PPARD (peroxisome proliferator activated receptor delta)
- PLTP (phospholipid transfer protein)
- MNDA (myeloid cell nuclear differentiation antigen)
- MSR1 (macrophage scavenger receptor 1)
- SPIC (Spi-C transcription factor)
- CLEC4F (C-type lectin domain family 4 member F)
- CSF1R (colony stimulating factor 1 receptor)
- C1QB (complement C1q B chain)
- TNF (tumor necrosis factor)
- MARCO (macrophage receptor with collagenous structure)
- PPARA (peroxisome proliferator activated receptor alpha)
- CLEC1B (C-type lectin domain family 1 member B)
- IRF7 (interferon regulatory factor 7)
- MPO (myeloperoxidase)
- TIMD4 (T cell immunoglobulin and mucin domain containing 4)
- MMP13 (matrix metallopeptidase 13)
- FTL (ferritin light chain)
- HFE (homeostatic iron regulator)
- OSM (oncostatin M)
- VSIG4 (V-set and immunoglobulin domain containing 4)
- C1QA (complement C1q A chain)
- CD68 (CD68 molecule)
- CHIT1 (chitinase 1)
